# congenital nonspherocytic hemolytic anemia 1

Organism: Mus musculus
Source: Alliance of Genome Resources disease annotations
Evidence codes: IEA electronic annotation

A congenital nonspherocytic hemolytic anemia that has material basis in mutation in the G6PD gene on chromosome Xq28, and is the most common genetic form of chronic and drug-, food-, or infection-induced hemolytic anemia.

Associated genes (2):
- G6pd2 (glucose-6-phosphate dehydrogenase 2): implicated via orthology, IEA based on G6PD (Hsa)
- G6pdx (glucose-6-phosphate dehydrogenase X-linked): implicated via orthology, IEA based on G6PD (Hsa)

Identifier: DOID:0051003
Synonyms: CNSHA1; congenital nonspherocytic hemolytic anemia-1
Parent terms: is a X-linked monogenic disease; is a congenital nonspherocytic hemolytic anemia
